Organism: Homo sapiens
Source: ChEA3 tissue library, muscle
Content: genes co-expressed with the factor in samples of this tissue

Co-expressed genes (300):
HOXB6, PGRMC1, MEN1, PRKCSH, SGSH, ISL2, NLGN2, TPGS2, SCAMP4, NR2F1, TRIP6, CHN1, ZNF503, CTR9, PTBP1, CERS2, PCGF2, SHISA5, UNC119B, UBE2I, SHKBP1, ARHGDIA, MAPK7, RNF26, CLIP3,
SIGMAR1, WDR45B, AVPI1, U2AF2, BAX, CCDC74B, GDI1, POLDIP3, NUDT11, NADK, BASP1, PLEKHO2, HOXB3, MESP2, CAMK2N1, SMARCD1, NUMBL, SMKR1, BORA, HMG20B, FOXF1, PNMA6A, ARF1, POLR2A, FOXF2,
RNPEP, HCN3, SRRT, KDELR1, TRAF7, ANP32B, C8orf33, TAGLN2, TFE3, CD81, SF3B2, GNL1, BRD2, SLC1A5, PABPC1, RAB13, HNRNPUL1, MGAT1, EIF4A3, FNDC8, FGF17, AK8, CACNB3, CNP, MROH6,
PRR14, SLC25A1, ASIC1, SPMIP4, PTMS, SLC39A1, KHSRP, HOXA1, KCNB2, SF3B4, RPL18, CDIPT, RPL7A, C9orf40, KPNA2, FUCA2, RAB5C, G6PD, ECM1, SRSF9, RP11-345F18.1, SLC16A13, PGD, ELOVL4, LAYN,
NKX6-1, PLD2, EFEMP2, DAP, PTDSS1, WASF1, ADM, FBXL12, TOP1MT, USP44, PRELID1, DVL2, KLHL17, GPRIN1, HDAC1, VAT1, RAB34, CYB5R3, APOBEC3C, CDKN2A, PPM1M, DCLRE1B, FOXG1, MAPK3, PIK3R2,
PTPRA, GRINA, HPS1, CORO1B, FANCA, FNDC11, NRSN2, SMARCB1, IP6K1, TMEM115, TWSG1, SOCS1, MTX1, NSMF, MGAT4B, KCNJ5-AS1, GRN, TSPAN5, ANKS6, C4orf46, SYDE1, CARHSP1, SSTR1, DLX4, RUSC1,
TSSK6, ZNF581, SV2A, NEMP1, SLC75A1, PRPF19, NAGA, CSNK1E, ALG1L9P, EVA1B, MED15, FANCG, SLBP, PUSL1, CRTAP, CDC25B, VKORC1, ZC3H7B, VANGL1, SH3GL1, SOWAHD, ZWINT, RPL28, TMEM98, SPINDOC,
CDH24, RNF40, CDCA5, SNRPB, CCDC137, TPP1, RECK, NT5C3B, RGS19, SMPD4, SSH3, WIPI2, POGLUT3, NHSL3, PIANP, RECQL4, RPS2, MAN2B1, NPM2, GTF2F1, TRIM11, MTFR2, SLC25A35, FOXQ1, KIAA1191,
GANAB, RCC2, MRGPRF, CAPN5, MXRA8, GNB1, PGLS, ADPGK, RP11-100G15.7, PERP, PABPN1, RFWD3, MTX1LP, TWIST2, TSEN34, ALKAL1, B3GAT3, CNOT3, CTBP2, NDOR1, TIMP2, KMT5A, RMI2, DPM2, TSPAN4,
FAM107B, SESN2, SCAMP2, FGD1, PHGDH, MOSPD3, PRPS2, BMP4, AC234582.1, GPR108, DLK2, ERLIN1, OTUD5, NCAPG2, APH1A, RAB35, RAVER1, PSMC3IP, C17orf58, ACD, SDF4, SF3A2, QSOX1, PIERCE1, RTN3,
CHST14, MELK, LMF2, SEPTIN8, RUMY2, HNRNPF, ADAT3, CCBE1, ARID3C, RAC1, NKX3-2, YTHDF2, EIF2AK1, TYMS, SLC35B2, GPSM1, SRC, RAET1K, ZNF580, PGM5P4, FGFR1, GLA, ASF1B, MINK1, MED29,
HNRNPAB, TIMELESS, UBE2Q1, PPP4C, TP53, CCNP, TUBB4B, DTL, GOLGA8VP, PCNA, CD99, ZSCAN12P1, PCED1A, TKT, LOXL1, MAN2B2, ARF3, GNB2, RAD54L, FN3KRP, DZIP1, RPSA, ABC13-48559800H2.1, MMP24OS, NLE1

Transcription factor: HOXB5 (homeobox B5)
